# Pyrimidine Salvage R-HSA-73614

Organism: Homo sapiens
Source: Enrichr library Reactome 2022
Set type: genes taking part in a curated pathway
Resource: https://reactome.org/download-data

Genes (11):
- TK2 (thymidine kinase 2)
- TK1 (thymidine kinase 1)
- PUDP (pseudouridine 5'-phosphatase)
- SCO2 (synthesis of cytochrome C oxidase 2)
- UPP1 (uridine phosphorylase 1)
- UCK2 (uridine-cytidine kinase 2)
- DCK (deoxycytidine kinase)
- CDA (cytidine deaminase)
- UCK1 (uridine-cytidine kinase 1)
- UCKL1 (uridine-cytidine kinase 1 like 1)
- UPP2 (uridine phosphorylase 2)
